Organism: Rattus norvegicus
Source: Gene Ontology annotations
Aspect: biological process
Evidence codes: ISO sequence orthology

Genes annotated directly (1):
- Foxj1 (forkhead box J1): involved in, ISO

GO term: glomerular parietal epithelial cell development
The process whose specific outcome is the progression of a glomerular parietal epithelial cell over time, from its formation to the mature structure. Glomerular parietal epithelial cells are specialized epithelial cells that form tight junctions as a barrier to protein transport.
Identifier: GO:0072016
Synonyms: Bowman's capsule development
Parent terms: is a glomerular epithelial cell development; is a animal gross anatomical part developmental process; part of glomerular parietal epithelial cell differentiation
